# negative regulation of interleukin-1-mediated signaling pathway

Organism: Canis lupus familiaris
Source: Gene Ontology annotations
Aspect: biological process
Evidence codes: IBA biological aspect of ancestor; IEA electronic annotation

Any process that stops, prevents or reduces the frequency, rate or extent of interleukin-1-mediated signaling pathway.

Genes annotated directly (3):
- IL1RN (interleukin 1 receptor antagonist): involved in, IEA
- OTUD4 (OTU deubiquitinase 4): involved in, IBA; IEA
- TAX1BP1 (Tax1 binding protein 1): involved in, IEA

Identifier: GO:2000660
Synonyms: negative regulation of IL-1-mediated signaling pathway; negative regulation of interleukin-1-mediated signalling pathway
Parent terms: is a negative regulation of cytokine-mediated signaling pathway; is a regulation of interleukin-1-mediated signaling pathway
Regulates: negatively regulates interleukin-1-mediated signaling pathway
